# Kinome_676

Organism: Homo sapiens
Source: DSigDB
Evidence: kinase inhibitor profiling, Roche panel

Targets (1):
- CSNK1D (casein kinase 1 delta): Ki 5.01187 nM; Ki 10.0 nM
